Organism: Homo sapiens
Source: Enrichr library DisGeNET
Set type: genes associated with a disease
Resource: https://www.disgenet.org

Genes (47):
ALPL, ATAD3A, CCN6, CCT5, CHRNG, CLCF1, COL2A1, CPT2, DARS2, DHODH, DYNC1H1, EEC1, EXOSC3, EXT1, GATA1, GDAP1, GDF5, H19, HINT1, HK1, IGF2, INPP5E, ITGA8, LMNA, MPV17,
MPZ, MYH14, PANK2, PAX2, PMP22, RET, SLC17A5, SLC18A2, SLC25A24, SLC9A6, SMN1, SMN2, SPTLC2, SYT2, TMEM216, TREM2, TRPV4, TYROBP, UROS, VPS33A, VRK1, YARS1

Gene set: Foot Deformities
